zinc ion import into lysosome
Rattus norvegicus, Gene Ontology annotations

The directed import of zinc(2+) from the cytosol, across an organelle membrane, into a lysosome.

Identifier: GO:0140916
Parent terms: is a lysosomal transport; is a vacuolar transmembrane transport; is a zinc ion import into organelle
Aspect: biological process
Evidence codes: IEA electronic annotation; ISO sequence orthology

Genes annotated directly (4):
- Ap3d1 (adaptor related protein complex 3 subunit delta 1): involved in, IEA; ISO
- Slc30a2 (solute carrier family 30 member 2): involved in, ISO
- Slc30a3 (solute carrier family 30 member 3): involved in, ISO
- Slc30a4 (solute carrier family 30 member 4): involved in, ISO
